CBX2 (chromobox 2)
Homo sapiens, ChEA3 tissue library, adipose

Content: genes co-expressed with the factor in samples of this tissue

Co-expressed genes (300):
ALX4, STMN3, MDK, EN2, MGAT5B, GAGE2A, GAGE12C, GAGE12D, LZTS1, GAGE13, MAGEA6, PAGE1, GAGE2E, GAGE12F, GAGE12G, MAGEC2, IGHVII-44-2, TYRP1, MAGEA12, MAGEA3, MAGEA1, FAM133A, NPBWR1, PRAME, MAGEA2B,
CSAG1, MCIDAS, MEIOB, CT45A10, NEFH, MAGEA11, SPANXD, DSCR4, PDZD4, PASD1, SPANXB1, CT45A1, KRT81, COLEC10, IGHV7-40, TUFMP1, CT83, CSAG2, CDC25B, SPANXC, MCM7, TSPAN18, MAGEA10, RP11-402P6.12, CYP2S1,
HPCAL1, DRD2, CIMIP2C, CTD-2134P3.2, TSPY5P, EPHB4, RXFP3, TRPA1, SPANXA1, SPANXA2, MAGEC1, GAGE12J, L1CAM, HOXC13, PKM, HTR7, CT45A3, CT45A5, MAP7D2, NKX2-6, CD44, JUP, DNER, FOXR2, SAGE1,
RP11-114H23.3, CYP26A1, RP11-167P23.2, MAGEA2, HSP90AB1, TP53TG3C, LHX1, IGSF3, CSAG4, DSCR8, MRPL45P1, GAGE10, TPTE, GAGE1, TOX2, RP11-215A19.2, GBX1, TUBB, TGM2, ZNF853, PRPF19, VENTXP5, NPTX1, EEF1A2, NKX2-4,
ESX1, SEPTIN4, CACNG6, TUBA3C, SLC27A6, C1QL1, NR1H4, HS6ST3, WNT6, NECTIN1, PKN3, PRDM13, NRM, CH17-53B9.2, HOMER2P1, IGHVII-33-1, COX6CP13, BCAM, TDRD9, PRXL2B, AVPR2, RPRML, TNK1, FAM167B, RNPS1,
RHOBTB3, IGHVIII-38-1, TMEM82, OOEP, EXOC3L2, TRAF2, IL27RA, FBXL21P, CCNJL, TEX13C, PLEKHG4B, SART1, C20orf96, ENO1, AC133551.1, ACY3, H1-0, PIEZO2, LTK, BRME1, ACD, PRR14, C1QL4, QRFPR, RP11-570J4.1,
ENG, TRIM47, CCAR2, INTS15, IGHV3-36, REPIN1, ENPP7, BAG6, LYPD6B, NLRP4, SPNS2, ETV4, RGL2, SRRT, KIF20A, RALY, MED22, FLOT1, RP4-740C4.5, FAM43B, TFAP2A, AC103563.3, CCNA1, UGT3A2, VANGL2,
TIMELESS, ID1, RASD2, SLC25A24P2, KRT86, PTBP1, CFHR4, DLK1, ITGA3, RMI2, MMEL1, HS6ST2, MAP3K11, RELA, AFAP1L2, CLEC14A, TNFSF11, SSX6P, ARAP3, GTSF1, SFRP1, TAF6, CT47A7, ADM5, NHERF2,
TAGLN2, F12, PLD2, ADAM11, TSPAN9, ADRA1D, C2CD4C, KHSRP, NPY, RP11-540B6.3, CSNK1D, WDR5, WARS1, CDC37, GDF1, GIMAP1-GIMAP5, HLA-A, RASIP1, CDC25C, DUX4L35, ILF3, TMEM204, KIF26A, HNRNPA0, INO80E,
ESAM, MIA, HAUS7, DEPDC1B, SSBP3, SF1, GNA12, CDH24, B3GNT3, FRS3, DCAF15, PKN1, PHF19, BGLAP, FBXL6, OR52E6, RHEBL1, GPR19, NPDC1, MAGEA5P, GJA4, SH2D3C, ZCCHC3, CCNB1, GDI1,
TBKBP1, SYNGR1, IGHV3-47, GAPDHP14, CHERP, ADGRE1, CRIP2, SF3B4, AC255361.1, SEPTIN8, GIPC3, SF3A2, TMEM109, NCOA5, CHTF18, SULF2, TOP2A, EXOC3L1, CPNE1, GZMM, KIF4A, UBA1, RNF145, RP11-864I4.1, HSPA12B,
TBCD, TINAGL1, ELOVL2, GPRC5B, TAP2, KANK3, FZD9, HNRNPM, CFAP77, PAXX, C9orf40, LMNB1, CXorf49, CXorf49B, CCM2L, EPOR, MEN1, TAF1C, DHDH, KIF22, CT55, GSDMD, PLVAP, AC006987.6, PARP1
